# cell division

Organism: Candida dubliniensis CD36
Source: Gene Ontology annotations
Aspect: biological process
Evidence codes: IEA electronic annotation

The process resulting in division and partitioning of components of a cell to form more cells; may or may not be accompanied by the physical separation of a cell into distinct, individually membrane-bounded daughter cells.

Genes annotated directly (2):
- CDC6 (AAA family ATPase): acts upstream of or within, IEA
- CD36_01010 (uncharacterized protein): acts upstream of or within, IEA

Further genes annotated to more specific terms (32):
- ARP3 (actin-related protein 3)
- BNI1 (formin)
- CD36_00310 (uncharacterized protein)
- CD36_03260 (putative serine/threonine protein kinase)
- CD36_06270 (uncharacterized protein)
- CD36_23140 (uncharacterized protein)
- CD36_26170 (uncharacterized protein)
- CD36_41840 (F-actin-capping protein subunit beta)
- CD36_54200 (ESCRT-II subunit protein)
- CDC14 (phosphoprotein phosphatase)
- CNA1
- COF1 (cofilin)
- CST20 (mitogen-activated protein kinase kinase kinase kinase)
- DBF2 (serine/threonine-protein kinase)
- ENG1 (endo-1,3(4)-beta-glucanase)
- GSC1 (1,3-beta-glucan synthase)
- IQG1 (Iqg1p)
- KIN2 (serine/threonine protein kinase)
- MLC1 (Mlc1p)
- MOB1 (Mob1p)
- MYO1 (myosin 1)
- MYO2 (myosin 2)
- MYO5 (myosin 5)
- RCY1 (Rcy1p)
- RGD1 (Rgd1p)
- RHO1 (Rho family GTPase)
- RVS161 (amphiphysin-like protein)
- SAC6 (fimbrin)
- SCP1 (Scp1p)
- TPM2 (tropomyosin)
- TUB4 (gamma-tubulin)
- YPT31 (Rab family GTPase)

Identifier: GO:0051301
Parent terms: is a cellular process
Child terms with annotated genes: cytokinesis (28); septum digestion after cytokinesis (4)
